Organism: Drosophila melanogaster
Source: FlyEnrichr library GO Biological Process GeneRIF
Set type: genes linked to the term through PubMed papers that mention both

Genes (23):
BEAF-32, san, PGRP-LF, Dop1R2, dpp, flfl, chinmo, Nmnat, CrebA, BRWD3, brk, vtd, EcR, Akh, Mad, Socs36E, zen, larp, zld, wg, hpo, AGO1, trx

Set: negative regulation of developmental growth (GO:0048640)
